Top 500 up genes for SARS-CoV-2 infection in Mesocricetus auratus hamster lung Day 3 from GSE162208
Homo sapiens, Enrichr library COVID-19 Related Gene Sets 2021

Study: GSE162208
Set type: gene sets from coronavirus studies: infection signatures, host interactors and screen hits
Resource: https://maayanlab.cloud/covid19/

Genes (370):
COA7, PCGF5, PFKFB3, TSLIG3B, MTM1, SMC4, FANCA, TAPBP, PSTPIP2, DOCK10, RAB8B, SMCHD1, CCL2, SPAG5, UNC93B1, DHX58, KPNA3, GPCPD1, XDH, STK17B, PHRF1, PIK3R5, RESF1, APLN, TTYH2,
SELL, CCR2, DNAJC13, TRPM2, BAZ1A, CD48, APOBEC1, CDC27, TIFA, RHBDL2, LACC1, ITGA2B, COL6A5, MAPK1IP1L, GZMB, POLA1, PATL2, RAD18, CLEC9A, IFIT2, RPGRIP1L, SPPL2A, ZC3HAV1, RRM1, RSAD2,
CASP1, IL13RA1, PSMB9, PDP2, RICTOR, TNFRSF14, ZCCHC2, AIM2, FZD4, CASP7, LPXN, IRF9, BRCC3, WWP1, KRCC1, TBC1D9, STAT1, NCAPG2, PARP8, HMGCS1, SNX27, HNRNPH3, FAS, RBM43, TOPBP1,
PPP2R5E, NT5C3A, F5, IRF7, ANKIB1, NLRC4, ZBTB6, CD274, TEF, CTLA4, GPR65, RNASEL, PRF1, CKAP5, GZMA, ADAR, DAPP1, MMP12, FNDC3A, PTBP3, TIFAB, CTSK, UGCG, PXK, EXOC6,
FAR1, TAP1, PIKFYVE, SLAMF9, PARP9, OLFM4, BHLHE40, TARDBP, MCM4, LRRN1, H2BC18, USP1, PAK2, RAP1GAP2, EDA2R, DEPDC1, XRN2, UBE2L6, TLR8, SLC17A2, UHRF1, KLRD1, AICDA, ARC, PARP10,
CYP39A1, NMI, TDRD7, GPR141, LGALS9, GIMAP4, RAPGEF4, MBTPS2, ENPP4, FAM111A, NLRC5, IVNS1ABP, HELLS, ADGRG5, GOSR1, CD2AP, MSR1, NRARP, CYLD, TDP2, SNX10, DRD4, LAP3, ZBP1, ERAP1,
CLEC12A, VPS26A, MKI67, NAMPT, SLC23A2, TNFSF8, PRPF40A, C4B, CBFB, G3BP2, MIER3, VCPIP1, SNX16, SOAT1, IRF8, PARP12, ARHGAP11A, APOL6, PRP4K, ABCA9, TUBB1, RNF13, CLSPN, DTX3L, CPNE3,
CD38, FBXO39, GBP2, UBA7, ARRDC3, TIA1, THEMIS2, B2M, SUZ12, XPO1, PTPRG, RNF31, IL2RB, LILRA5, RFX7, MITD1, PGGHG, TRIM21, DEK, CCL7, EPSTI1, P2RY12, PTPRO, HLF, XIAP,
IL10RA, ARL8B, DDX3X, IDI1, MORC3, EIF2AK2, TLDC2, PLD5, RAP1A, INCENP, CSGALNACT2, LAMP2, HOMER1, MEFV, SUV39H2, CHST15, FASLG, MX1, RFWD3, PSME1, AIRE, TMEM47, GP6, SNX13, GBP7,
SAMSN1, F2RL2, MPEG1, HELZ2, EGR1, CXCL11, MLKL, BST2, CCR5, FUNDC2, SCN3B, DLGAP5, IRF2, TLR1, IFITM2, ITGB3, ATAD2, FNIP1, FGL2, KLHL4, SNAP23, VAV3, JPT2, DACH1, STAT2,
SLC12A1, LMO2, MS4A4A, KIT, RNF125, RIGI, BUB1B, RNF2, CIITA, COL25A1, ITGA6, MIS18BP1, PLEKHA2, RAD51AP1, SYNJ1, PLEKHA7, DLL1, KHDRBS3, IDO1, TOR3A, PTPRC, LMNB1, SC5D, MTCP1, CTSO,
HS3ST3B1, PSMB8, ATAD1, CUL2, CAPZA1, ISLR2, LGALS3BP, TP53INP1, PLSCR2, SIGLEC1, PML, PPP4R3B, ACOD1, MX2, CCL8, STOML1, MERTK, PIK3CG, IL15RA, GBP5, GPR101, ANGPTL6, NEK2, DDX60, RNASE6,
SLC2A6, NCR1, PIK3C2A, ATF3, CCL5, MFSD2A, NKG7, MAFB, LPAR6, CDCA7, AOAH, GSDMD, SPATS2L, ICOS, TOR1AIP1, MTMR6, CCNA2, ACKR1, SOCS1, NEDD1, SECISBP2L, RNF114, CMPK2, PAFAH1B2, TNFSF10,
HELB, MIER1, PIK3AP1, C1QB, EML4, HSH2D, FAM107B, BFAR, PRDM1, ABCA6, GNA13, ITGA4, TMEM106A, PLA2R1, KDM1B, CERKL, CGGBP1, TLR3, HPGD, ISG15, LBR, CCRL2, RFC1, CACUL1, CMA1,
IL1RAP, PPBP, ABCA1, FKTN, SLAMF8, OAS2, ZNFX1, PPA1, USP25, TAP2, TNFAIP3, PRSS23, CD80, HERC6, BAK1, IFI44, ZBED4, CXCL10, ROS1, HERC4
